Organism: Homo sapiens
Source: Enrichr library PFOCR Pathways 2023
Set type: genes read from a pathway figure of a published paper
Resource: https://pfocr.wikipathways.org/

Genes (9):
C5, CD59B, C3, TCN1, FH, CD59, CD55B, FLNB, CD55

Gene list: PMC4383744 F1
Study: PMC4383744
